Term: amygdala
Species: Homo sapiens
Database: TISSUES (Jensen lab), knowledge channel; confidence from 1 to 5
Description: The one of the four basal ganglia in each cerebral hemisphere that is part of the limbic system and consists of an almond-shaped mass of gray matter in the anterior extremity of the temporal lobe.
Identifier: BTO:0001042
Parent terms: is a basal ganglion; part of limbic system; part of temporal lobe; part of avian pallium
Aspect: BrendaTissueOBO

Genes annotated directly: confidence 4, UniProtKB-RC (616):
AAGAB, ABCB8, ABLIM2, ACAT2, ACSF2, ACTR3B, ADAR, ADCY2, ADGRA2, ADGRV1, AFDN, AFTPH, AGBL4, AGPAT5, AIF1L, ALDH1L1, ALDH4A1, ALDH6A1, AMZ2, ANAPC4, ANKRD28, ANKRD34A, ANKS1B, ANXA6, ARFGAP2,
ARHGAP21, ARHGAP36, ARHGAP44, ARHGEF28, ARHGEF7, ARL13B, ARNT2, ARPP19, ARPP21, ASIC2, ASPHD2, ATOH8, ATOSB, ATP10B, ATP13A2, ATP13A4, ATP6V1A, ATP6V1B2, ATP8A2, ATXN10, ATXN7L3, B3GALT2, BAIAP3, BCAS1, BCLAF3,
BCORL1, BEGAIN, BEST1, BLMH, BLTP2, BRF2, BRINP3, BRSK2, BTBD10, BTBD7, BTD, BUD13, C14orf132, C2CD4C, CA10, CACNB4, CADM2, CADM4, CADPS, CALB1, CALCR, CALD1, CAMKK1, CAMKK2, CAMTA2,
CAP2, CAPZA2, CARM1, CCAR2, CCDC3, CCDC88A, CCN3, CCNL2, CCSER2, CCT2, CD164, CD99L2, CDC50A, CDIP1, CDK5RAP2, CELF6, CES5A, CFAP91, CHIC1, CHID1, CHMP3, CHRNA7, CINP, CLIC6, CLK1,
CNN3, CNNM3, CNTN1, COMMD1, COPB1, CORO2B, CPE, CPEB4, CRELD1, CRHR2, CRTC1, CSAD, CSTPP1, CUL9, CX3CR1, CYCS, CYFIP2, CYP46A1, DAOA, DAPK1, DBNDD1, DCLK2, DDB1, DDX17, DDX23,
DDX41, DEPDC4, DGKH, DHX29, DKFZP761J1410, DMTN, DNAH6, DNAJA1, DNAJA2, DNAJC24, DNER, DNM1L, DOP1A, DPF1, DPYSL5, DRC8, DRD5, E5RGE8_HUMAN, E7EPS1_HUMAN, E9PPC7_HUMAN, EFS, EGLN1, EHD3, EIF2AK1, EIF3F,
ELOVL7, ELP3, ELP5, EMC1, EMX2, ENTPD6, ENTREP2, EPB41L1, EPHA4, ETV4, EXT2, EXTL2, FAAP20, FAM171B, FAM234A, FAM234B, FLI1, FLYWCH1, FMNL2, FN1, FOLH1, FOXJ3, FRA10AC1, FRAS1, FRMD4A,
FRMPD2, FRMPD4, FUT8, FXYD6, FYRD1, FYTTD1, GABRA2, GABRG1, GAL3ST4, GALNT17, GAPT, GARNL3, GEM, GK5, GMFB, GNG7, GOLT1B, GON4L, GPBP1, GPI, GPR155, GPR183, GPR85, GSDME, GSKIP,
GSTM5, GTF3C3, GTPBP10, H2BC18, HACE1, HADHA, HAX1, HDAC10, HEATR5B, HECTD2, HMGN4, HPCAL4, HS6ST2, HS6ST3, HSP90AB1, HSPA13, HSPBP1, HTR3A, HYDIN, ICE1, IFIT5, IFNGR1, IFRD1, IFT22, IL34,
ING2, INTS3, IPO9, ITGA6, ITIH5, ITM2C, IWS1, JAZF1, JMJD1C, KALRN, KCNAB2, KCNC2, KCNE4, KCNH6, KCTD13, KDSR, KIAA0319L, KIF13B, KIF19, KIF1A, KIF22, KIF6, KITLG, KLC4, KLF10,
KLHL9, KLK7, L3MBTL2, LCP1, LEF1, LGI3, LHFPL5, LHFPL6, LHX6, LINGO1, LMBR1, LMCD1, LMO3, LOXL1, LPCAT1, LRP2BP, LRRC4B, LRRC4C, LRRC7, LRRC70, LRRN3, LRTM2, LSR, LYPD6, LZTS2,
MAD1L1, MAML2, MAMLD1, MAP1LC3A, MAP1S, MAP3K5, MAP7, MAP7D1, MAP9, MAPK9, MAPRE2, MAT2B, MBD6, MBP, MEF2A, MFSD8, MIB1, MITD1, MKKS, MLANA, MON2, MOSPD2, MPDZ, MPP1, MPP2,
MRAP2, MRTFB, MSL3, MTCH2, MTHFD1, MTMR7, MTMR9, MTRF1, MTURN, MYBBP1A, MYCT1, MYO16, MYO18A, NAP1L6P, NAPB, NARS1, NCOA7, NDNF, NDRG2, NDRG4, NDUFS3, NEGR1, NEIL2, NEK4, NELL1,
NELL2, NEMP1, NEUROD6, NFASC, NFIB, NIM1K, NIPA1, NKPD1, NLK, NOL9, NOVA1, NQO1, NRCAM, NRIP2, NSD2, NT5DC1, NTRK2, NUDT12, NUDT3, NUP93, NWD1, NXPE3, OLA1, OPALIN, OPCML,
OTUD5, OTUD6B, P2RY13, PACSIN1, PAK6, PAPLN, PAQR6, PARP9, PARS2, PCDH19, PCDH9, PCNX4, PCSK2, PDE4DIP, PDE8B, PDIA6, PDP1, PDPR, PDYN, PEG3, PELI3, PEX5L, PGPEP1, PHACTR1, PHC3,
PHF2, PHF24, PHIP, PHLPP2, PHYHIPL, PI4K2A, PI4KA, PIAS1, PIGT, PKD1L2, PLCD1, PLCD3, PLD6, PLEKHA5, PLEKHB1, PLEKHH1, PLPPR3, PLS3, PMS2, PNPLA8, PPFIA2, PPIH, PPM1F, PPM1K, PPME1,
PPP3CA, PPP4R3B, PRAF2, PRDM10, PREX1, PRICKLE4, PRKAR1B, PRMT9, PSD2, PTER, PTPDC1, PTPN5, PTPRR, PUM1, PWWP3B, PYCR3, Q2LD45_HUMAN, QTRT1, RAB14, RAB24, RAB27B, RAB6B, RAD52, RAP1B, RAP2A,
RAPGEF4, RBBP6, RBM25, RBM26, RFC5, RGL2, RGPD8, RGS18, RGS3, RHOT1, RHPN2, RICTOR, RMDN3, RNF111, RNF13, RNF170, RNF20, RNF207, RNF208, RPF1, RPN1, RPS6KC1, RRAGD, RRM2B, RSPO3,
RTP5, RUFY2, RXRA, SAMD9L, SARAF, SASS6, SCAMP5, SCN3B, SDHC, SEC22C, SEL1L3, SEMA4F, SEPTIN2, SEPTIN3, SEPTIN4, SESN2, SETD3, SETDB2, SETX, SG223_HUMAN, SGIP1, SGSM3, SH3BP5L, SH3D19, SHISA5,
SHOC2, SIAE, SIRT5, SLC17A7, SLC22A15, SLC25A23, SLC25A29, SLC26A4, SLC2A3, SLC30A8, SLC35E3, SLC37A3, SLC3A1, SLC4A10, SLC4A8, SLC60A1, SLC7A10, SLCO1C1, SLCO2B1, SLF1, SMARCE1, SMC6, SMN1, SMN2, SMOX,
SNAP25, SNN, SNRPF, SNTG1, SPHKAP, SPIDR, SPIN1, SPOCK2, SRPRA, STIM2, STK25, STKLD1, STMN4, STOX1, STRIP1, STUM, STXBP6, STYK1, SUMO1, SUSD1, SVOP, SYBU, SYP, SYT1, SYT11,
SYT3, SYVN1, TACO1, TAFA1, TAFA2, TANGO2, TAX1BP1, TBC1D2, TDRD7, TENM2, TESPA1, TFE3, THY1, TIGD6, TIMM44, TIPE3, TLE5, TLK1, TMED10, TMEFF1, TMEM108, TMEM128, TMEM130, TMEM132C, TMEM132D,
TMEM214, TMEM220, TMEM255A, TMEM41B, TMEM47, TMIE, TMTC3, TNFAIP1, TNRC6B, TNS3, TP53BP2, TPK1, TRMT10B, TRPM3, TSC2, TSPYL2, TTC8, TVP23A, TYW1, UBE2E1, UBP1, UBQLN2, ULK3, UNC5B, USP12,
USP16, USP34, USP43, USP54, VEZT, VPS37C, VPS8, VWA8, WDR36, WEE1, WFS1, WTAP, WWC3, WWTR1, YAF2, YIPF1, ZBTB33, ZC3H12B, ZCCHC9, ZDHHC8, ZDHHC9, ZFP82, ZMIZ2, ZMYND11, ZMYND8,
ZNF138, ZNF180, ZNF329, ZNF354B, ZNF506, ZNF600, ZNF611, ZNF618, ZNF620, ZNF649, ZNF662, ZNF664, ZNF710, ZNF721, ZNF839, ZSCAN18
